# abnormal iris transillumination

Organism: Mus musculus
Source: Mouse Genome Informatics, Mammalian Phenotype annotations of single-gene genotypes

any anomaly in the radial light dispersion pattern of the iris when a focused light beam is passed through it; particular dispersion pattern anomalies are indicative of abnormalities in iris pigment distribution and for the presence of glaucoma, atrophy and/or infection

Genes whose perturbation gives this phenotype (3):
- Esyt1 (extended synaptotagmin-like protein 1): Esyt1<em1(IMPC)Hmgu>/Esyt1<em1(IMPC)Hmgu>
- Hps5 (HPS5, biogenesis of lysosomal organelles complex 2 subunit 2): Hps5<em1(IMPC)J>/Hps5<em1(IMPC)J>
- Slc24a5 (solute carrier family 24, member 5): Slc24a5<tm1b(KOMP)Mbp>/Slc24a5<tm1b(KOMP)Mbp>

Identifier: MP:0012122
Parent terms: is a abnormal iris morphology
